GO term: response to dsRNA
Species: Macaca mulatta
Database: Gene Ontology annotations
Description: Any process that results in a change in state or activity of a cell or an organism (in terms of movement, secretion, enzyme production, gene expression, etc.) as a result of a double-stranded RNA stimulus.
Identifier: GO:0043331
Synonyms: response to double-stranded RNA
Parent terms: is a response to nitrogen compound
Child terms with annotated genes: response to exogenous dsRNA (26); cellular response to dsRNA (15)
Aspect: biological process
Evidence codes: IBA biological aspect of ancestor

Genes annotated directly (1):
- TLR3 (toll like receptor 3): involved in, IBA

Further genes annotated to more specific terms (27):
CGAS DHX9 IFIT1 IFNA10 IFNA13 IFNB1 IFNK IRAK3 LOC106995851 LOC694631 LOC709755 LOC710487 LOC710568 LOC710751 LOC711329 MAVS MUL1 OAS1 OAS3 PDE12 PQBP1 RIGI RIOK3 STING1 TICAM1
ZC3HAV1 ZCCHC3
